protein targeting to vacuole
Sus scrofa, Gene Ontology annotations

The process of directing proteins towards the vacuole, usually using signals contained within the protein.

Identifier: GO:0006623
Synonyms: protein vacuolar targeting; protein-vacuolar targeting; protein-vacuole targeting; vacuolar protein sorting
Parent terms: is a protein targeting; is a intracellular protein transport; is a vacuolar transport; is a protein localization to vacuole; is a establishment of protein localization to vacuole
Child terms with annotated genes: protein targeting to lysosome (17); protein targeting to vacuole involved in autophagy (4)
Aspect: biological process
Evidence codes: IBA biological aspect of ancestor; IEA electronic annotation

Genes annotated directly: involved in, IEA (5):
MON1A, MON1B, VPS41, VPS54, VPS8

Genes annotated directly: involved in, IBA (7):
- AP3D1 (adaptor related protein complex 3 subunit delta 1)
- MON2 (MON2 homolog, regulator of endosome-to-Golgi trafficking)
- PIK3R4 (phosphoinositide-3-kinase regulatory subunit 4)
- VPS37A (VPS37A subunit of ESCRT-I)
- VPS37B (VPS37B subunit of ESCRT-I)
- VPS37C (VPS37C subunit of ESCRT-I)
- VPS37D (VPS37D subunit of ESCRT-I)

Further genes annotated to more specific terms (17):
SQSTM1 LAPTM5 SNX16 VPS53 SCARB2 IGF2R NEDD4 ZFYVE16 AP4M1 CLU GGA3 LAMP2 GNPTAB GCC2 VPS4A HSPA8 M6PR
